HOXC10 (homeobox C10)
Homo sapiens, ChEA3 tissue library, urinary

Content: genes co-expressed with the factor in samples of this tissue

Co-expressed genes (300):
HOXC4 HOXA5 TRABD2B HOXC6 NR2F1 HOXC5 CNTFR UNCX SIX5 SSBP3 HOXD4 SIX2 EYA1 PAX2 ST8SIA2 HOXD10 BMPER PTMS ECEL1 SMO SMARCD3 SLC22A17 MEOX1 PIANP HOXA3
MAPK8IP1 HOXB5 HOXA4 PLPPR3 AC009336.19 RTL5 REC8 NR2F2 JUND HOXD9 C1QTNF4 ZBTB46 HOXD11 GDNF ZNF362 EFS TMEM178A NNAT FBN3 DTX3 ATN1 ARHGAP33 C20orf96 COL9A2 HOXB6
RP11-57G22.1 TSPOAP1 ROR2 SOBP B4GALNT4 MMP23B PCBP4 NPAS4 LYPD1 FOXC2 GPR173 PCDHGC3 WASF3 TMEM100 SLIT1 ANO8 TTC28 ERF CRTC1 AUTS2 ITGA8 ZSCAN1 UBALD1 MEIS1 PTOV1
CDH20 CDH24 BOC PCDH15 ATXN7L2 MAGED4B ZNF423 COL9A1 RARA DDAH2 COL13A1 DLG4 COL2A1 MDK SRF SHC2 ELAVL4 MEIS2 COL26A1 PCED1A BCL7A CITED1 KCNN1 PHF1 APBB3
BAHCC1 MIB2 RP11-1212A22.4 AKAP8L FGF17 FIZ1 KLHL14 SHD EVL PABPN1 MATCAP1 PKDCC BRSK1 ATAT1 IP6K2 TEAD2 SHISA8 NAB2 SCX SPSB3 RAB11B TRIL UNC5C ZNF821 RSPO1
CCDC74B RNF44 GABBR1 PLEKHG4B WT1 RING1 GAL3ST3 SSBP4 NPIPP1 KCNE5 TRPM5 MEX3A TBKBP1 IKZF4 CROCC RP11-834C11.12 HOXD3 SALL1 MFAP2 SEMA6C HEXD ZNF467 MMP26 SAMD11 KCNH2
HOXA2 HOXC9 JUN DENND6B ADAMTS10 OBP2A RHPN1 NFATC4 PRRT2 INTS15 EBF4 IL11RA CHRNA1 ST6GALNAC4P1 SYNGAP1 NCAM1 LRCH4 SEPTIN6 AL513523.1 AL513523.2 DENND5B H1-10 AC138969.4 PALM LRRC4B
FGD1 OR51A9P PCGF2 SPSB4 NOVA1 ZSCAN18 TTC24 DPP6 CHST1 PLEKHG2 CXXC5 RP11-129O7.2 MBD6 AGER SCNN1D NLGN2 SOX12 DPYSL4 YJU2B IZUMO4 MMP23A CDK10 DMPK RP11-440D17.2 TCF7L1
MEF2B PRR36 SH2B1 FAM193B NEO1 ZNF385C USF2 HOXB2 HOXC8 SPPL2B MSI1 TSC2 CCDC154 AMPH CTD-3018O17.5 OR7E28P FAM156B UNK UNC5B H2BW2 RAB34 DYRK1B CH17-5A7.1 DNAJB1 PKMP3
RP11-524C21.1 DPP10 CCT8L1P BGLAP RFX1 CACHD1 DISP3 MAP2K7 ELFN1 SHISA3 RCBTB2 ADGRL1 RP11-281O15.7 TGIF2 RP11-404J24.1 TSHZ1 OR51A3P SDR39U1 DMRT3 NOP53 DXO B4GALNT3 RP11-96L14.8 RP11-40A7.2 FAIM2
CLASRP PRDX3P3 C2CD4C RCOR2 HDAC6 GRIK5 DBN1 FOXP4 WASHC1 LMX1B FAM171A2 KDM2B ETV4 EFEMP2 NRXN2 EFNB3 LY6H DCC SF1 GLI1 NPR2 SCARF2 EMID1 CCDC88C CASP9
MAP1LC3A CLIP3 AHDC1 ITM2C HOXA10 MAMSTR OBP2B RP13-608F4.5 CLSTN3 EHMT2 CDK3 CHRNA7 GIGYF1 CES5AP1 GNB3 HDAC5 CACNA1H NTRK2 HOXA9 CACNB3 ZNF516 PACS2 EGFLAM PLA2G4B KAT5
